Phenotype: utilization of carbon source: normal (acetic acid)
Species: Candida albicans SC5314
Database: Candida Genome Database phenotype annotations
Parent terms: is a utilization of carbon source: normal

Genes whose perturbation gives this phenotype (2):
- CAT8 (DNA-binding transcription factor): null, homozygous diploid, classical genetics PMID:19700635
- ADR1 (DNA-binding transcription factor): null, homozygous diploid, classical genetics PMID:19700635
